Organism: Homo sapiens
Source: Harmonizome dataset DISEASES Text-mining Gene-Disease Association Evidence Scores
Set type: disease
Association: gene-disease associations from automated text-mining of biomedical literature
Measurement: association by text-mining

Genes (414):
VHL, SDHB, SDHD, F8, HBA1, HBA2, CD34, RET, SLC2A1, SDHC, ELOC, CUL2, ELOB, BAG2, MEN1, VEGFA, NF1, GLA, ACVRL1, ENO2, NKX2-1, SDHAF2, HIF1A, FGF2, TAP1,
RASA1, BAG1, PROM1, SYP, CHGA, WT1, TMEM127, PGLS, AFP, PROX1, KDR, TSC2, NAGA, RICTOR, VWF, FLT1, PTEN, SMUG1, PDPN, JADE1, INHA, RBX1, SDHA, RTL8C, GLMN,
WWTR1, CD68, ENG, SFTPB, FKBP11, ARPP21, ZNF80, MSL2, THRB, EPOR, CAMTA1, TP53, HILPDA, CA9, KRT7, PCNA, JAG1, FLT4, NOTCH1, ADGRA2, MLANA, ATP5MC3, NF2, TIE1, DBT,
PGR, ATP5MC1, P4HA1, EGLN1, FUCA1, PAX8, TESC, PRKN, DGKI, THBD, SKP1, BNIP1, ELOA, IFNA2, PLAT, TRIM2, DPH2, ATP5MC2, EMCN, FH, EMILIN2, EPO, SLC25A16, NFE2L1, UBA52,
TBXT, TMEM131, MMP9, ESR1, ANGPT2, SEC13, HOMER2, PDGFB, FYRD1, PPP2R3A, KRT8, LYZ, SST, KRIT1, GFAP, MKI67, MIB1, ALPG, MANBA, ALPP, ALPL, CADM4, HOXA5, ANGPT1, FHIT,
PGK1, CLEC2A, PAX2, EDIL3, AQP1, MID1, COCH, GNMT, PRKAR1A, CALB2, CYS1, F2, AR, RASSF1, ITGA2, MTOR, HEY1, IGF2, CHURC1, RARB, CDC34, ANGPT4, POMC, STK11, IDH1,
NCAM1, PYM1, NPY5R, EGLN3, IRAK2, DTX1, CDC5L, SPTLC2, AASS, TFE3, MRI1, LYVE1, PROP1, GPS1, PRCC, PAAF1, TUSC3, FES, MET, SOX8, FUCA2, RAPH1, DAPK1, BRCA1, SIAE,
TGFB1, B3GAT1, BMPR2, MLST8, NAPSA, UPF1, LCK, CDKN2C, PKHD1, HAS1, ELSPBP1, PDGFRB, C1GALT1C1, PNMT, KLF6, PKD1, ZFP36, ADAM2, CRIPTO, GLB1, IDH2, ERVW-1, CTNND1, NOTCH4, THBS1,
EFNB2, CLU, SLC39A6, ACOT1, IL6, EFNA3, OXTR, PGRMC1, IKBKG, CERT1, HRAS, SMAD4, MMD, CCND1, UNK, PTER, NHERF2, BCHE, FOSB, PPY, PLIN1, PKD1P6, REN, CLDN2, CDKN2A,
LAMA2, CDH1, KRT19, PEX2, ALB, CKS1B, IFNA1, KAT2B, CAMK2A, CMC1, PFAS, AKT1, EZR, SKI, PGF, DIO3, NES, FOXO4, CMA1, ANTXR1, GGCT, CDH13, CDC27, BMP8B, VIM,
CHGB, CALCA, LAMB2, MB, FOS, LIPE, KRT18, F3, CDKN1B, NEU3, EPHB1, SPTLC1, SELENOS, RAET1E, ANXA2, JMJD6, PRIMA1, KRT5, PIK3CG, CD9, AXIN1, ANOS1, HOXD9, APPL1, PTPRC,
TYR, FOXM1, PER1, MAPK14, FGFR3, PTGER4, PTHLH, CXCL12, GATA5, TP63, PRM1, PTPRF, CDKN2B, FLCN, CUL1, SSB, C1QBP, GTF2B, NPFF, MYO5A, ACAA1, EN2, EPHA7, S100A9, ASL,
EGLN2, CXCR4, YAP1, NADK, SERPINA1, GPR15, NIN, ELL, MON1A, FAXDC2, ARNT, SLC17A6, MC2R, FOXO1, AGA, SLC16A1, CDX1, KDM6A, KLK8, VIP, ALAS1, PIK3C2A, AMY2A, FTCD, NECTIN1,
ERCC6L, CLTC, NTS, SLC10A2, GSS, EPHB4, MCOLN1, XRCC6, NRP2, HSPA9, CD2, MRS2, LARS1, FBXO17, MUC1, LBR, RAP1A, PITX1, NGB, PANX1, EFNA1, LEF1, EGFLAM, SLC25A20, VIPR1,
NDUFS3, HSPB1, ACHE, GCH1, CDSN, ACTB, TES, PMM2, CS, CEACAM6, ACTG1, GNRH1, TIMP4, DLL4, SETD1A, ERBIN, CRLF1, SLC49A4, GPR148, SLC10A1, TH, OPRM1, HPGDS, SDC2, RYR1,
LORICRIN, GAS6, F5, NCOA1, SRF, CALD1, SELL, MTR, ABCC6, BMP1, IFIT1, AQP4, TAF8, ACVR2A, MYH9, LAX1, F7, IL5, NRP1, CCNA1, CNR1, GJB6, NPHP1, RHEB, MMP3,
NRCAM, APOE, ID1, ATP1A2, MAGEA1, GAST, DAXX, LIG3, KIF1B, MEGF6, MMUT, CTSB, BMPR1A, GRP

Gene list: hemangioma
A cell type benign neoplasm that has_physical_basis_in endothelial cells that line blood vessels and is characterised by increased number of normal or abnormal vessels filled with blood. (Human Disease Ontology, DOID_255)
